Organism: Rattus norvegicus
Source: miEAA, GO Annotations indirect mature

microRNAs (3):
rno-miR-29b-3p, rno-miR-29a-3p, rno-miR-29c-3p

microRNA set: negative regulation of steroid biosynthetic process (GO:0010894)
